microRNA set: HSD3B7
Species: Homo sapiens
Database: miEAA, miRTarBase mature

microRNAs (22):
- hsa-miR-662
- hsa-miR-1-3p
- hsa-miR-6085
- hsa-miR-6808-5p
- hsa-miR-4649-3p
- hsa-miR-6894-5p
- hsa-miR-4283
- hsa-miR-4722-5p
- hsa-miR-377-5p
- hsa-miR-940
- hsa-miR-6813-5p
- hsa-miR-4773
- hsa-miR-6086
- hsa-miR-4437
- hsa-miR-6749-3p
- hsa-miR-103b
- hsa-miR-335-5p
- hsa-miR-665
- hsa-miR-1827
- hsa-miR-6893-5p
- hsa-miR-532-3p
- hsa-miR-6840-3p
